Organism: Homo sapiens
Source: singleCellBase
Tissue: Lymph node

Markers, PMID 31402260 (1):
- C1QA (complement C1q A chain)

Markers, PMID 32426372 (1):
MARCO

Cell type: Macrophages, Lymph node
Subtypes: Medullary macrophages
Papers: Single-Cell Survey of Human Lymphatics Unveils Marked Endothelial cells Heterogeneity and Mechanisms of Homing for Neutrophils | A Single-Cell Transcriptional Roadmap of the Mouse and Human Lymph Node Lymphatic Vasculature
